# SB 216763

Organism: Homo sapiens
Source: DSigDB
Evidence: Therapeutic Target Database

Inhibitor (4):
- CCNA2 (cyclin A2)
- CDK2 (cyclin dependent kinase 2)
- GSK3B (glycogen synthase kinase 3 beta)
- PCNA (proliferating cell nuclear antigen)
